# delayed cellular replicative senescence

Organism: Mus musculus (genes given as human orthologs)
Source: Harmonizome dataset MPO Gene-Phenotype Associations
Set type: phenotype
Association: gene-phenotype associations from phenotyping studies of knockout mice
Measurement: association by various assays depending on phenotype

slower progression of the process in which a cell progresses from its inception to the end of its lifespan, which occurs as the cell continues cycles of growth and division (Mammalian Phenotype Ontology, MP_0008009)

Genes (9):
- SIRT2 (sirtuin 2)
- NONO (non-POU domain containing octamer binding)
- MTF2 (metal response element binding transcription factor 2)
- TP53 (tumor protein p53)
- CDKN2A (cyclin dependent kinase inhibitor 2A)
- SMURF2 (SMAD specific E3 ubiquitin protein ligase 2)
- CDKN1A (cyclin dependent kinase inhibitor 1A)
- MAPKAPK5 (MAPK activated protein kinase 5)
- ING1 (inhibitor of growth family member 1)

Link: http://www.informatics.jax.org/searches/Phat.cgi?id=MP:0008009
